Organism: Rattus norvegicus
Source: miEAA, miRWalk GO mature

microRNAs (3):
rno-miR-150-5p rno-miR-290 rno-miR-342-3p

microRNA set: GO0042312 regulation of vasodilation
